Organism: Homo sapiens
Source: Enrichr library Jensen DISEASES
Set type: genes associated with a disease
Resource: http://diseases.jensenlab.org/

Genes (15):
- ACP6 (acid phosphatase 6, lysophosphatidic)
- CEP152 (centrosomal protein 152)
- DCHS1 (dachsous cadherin-related 1)
- DEFB134 (defensin beta 134)
- DEFB135 (defensin beta 135)
- FBLN2 (fibulin 2)
- FKBP6 (FKBP prolyl isomerase family member 6 (inactive))
- FMO5 (flavin containing dimethylaniline monoxygenase 5)
- HSA-MIR-518A-3P
- HSA-MIR-518E-3P
- HSA-MIR-518F-3P
- LIMS1 (LIM zinc finger domain containing 1)
- PRKAB2 (protein kinase AMP-activated non-catalytic subunit beta 2)
- ZBTB21 (zinc finger and BTB domain containing 21)
- ZNF74 (zinc finger protein 74)

Set: Atrioventricular septal defect
